Dolichovespula maculata: curated Gene Ontology annotations
Source: UniProt-GOA
Evidence codes: EXP inferred from experiment; IDA direct assay; ISS sequence or structural similarity

IgE binding (molecular function, GO:0019863)
- P49371 (Hyaluronidase): enables, IDA PMID:3989146

hyalurononglucosaminidase activity (molecular function, GO:0004415)
- P49371: enables, ISS

extracellular region (cellular component, GO:0005576)
- C0HKX5 (Apidaecin +): located in, IDA (part of hemolymph) PMID:7929322
- P53357 (Phospholipase A1 2): located in, EXP PMID:8199462
- P49371: located in, IDA PMID:3989146
- Q06478 (Phospholipase A1 1): located in, EXP PMID:8458431

defense response to Gram-negative bacterium (biological process, GO:0050829)
- C0HKX5: involved in, IDA PMID:7929322

venom-mediated disruption of extracellular matrix in another organism (biological process, GO:0044523)
- P49371: involved in, ISS
